Organism: Homo sapiens
Source: GenCC gene-disease validity submissions

Genes (1):
- SERPINF2 (serpin family F member 2): definitive (autosomal recessive, Ambry Genetics); definitive (autosomal recessive, ClinGen) PMID:134998 PMID:156196; strong (autosomal recessive, Labcorp Genetics (formerly Invitae)) PMID:10959705 PMID:11472338; limited (autosomal dominant, Labcorp Genetics (formerly Invitae)) PMID:10583218 PMID:31577375; 3 more

Disease: alpha-2-plasmin inhibitor deficiency
Identifier: MONDO:0009883
